# ZPLD1

Organism: Homo sapiens
Source: miEAA, miRTarBase mature

microRNAs (2):
- hsa-miR-148b-3p
- hsa-miR-335-5p
